microRNA set: Defective GALNT12 causes colorectal cancer 1 (CRCS1)
Species: Homo sapiens
Database: miEAA, miRPathDB Reactome mature

microRNAs (1):
- hsa-miR-145-5p
